# GALNT18

Organism: Homo sapiens
Source: miEAA, miRTarBase mature

microRNAs (2):
hsa-miR-125b-5p, hsa-miR-218-5p
